Organism: Homo sapiens
Source: miEAA, miRTarBase mature

microRNAs (5):
hsa-miR-203a-3p, hsa-miR-205-3p, hsa-miR-4453, hsa-miR-4538, hsa-miR-873-5p

microRNA set: NUDCD1
